# CUUUCCC

Organism: Mus musculus
Source: miEAA, miRBase Seed family mature

microRNAs (1):
mmu-miR-7211-5p
